GO term: carbonate dehydratase activity
Species: Candida tropicalis MYA-3404
Database: Gene Ontology annotations
Description: Catalysis of the reaction: hydrogencarbonate + H+ = CO2 + H2O.
Identifier: GO:0004089
Synonyms: carbonic anhydrase activity
Parent terms: is a hydro-lyase activity
Aspect: molecular function
Evidence codes: IEA electronic annotation

Genes annotated directly (1):
- NCE103 (carbonate dehydratase): enables, IEA
